Organism: Xenopus laevis
Source: Alliance of Genome Resources disease annotations
Evidence codes: IEA electronic annotation

Associated genes (3):
- trpv4.S (transient receptor potential cation channel, subfamily V, member 4 S homeolog): implicated via orthology, IEA based on TRPV4 (Hsa)
- trpv4.L (transient receptor potential cation channel, subfamily V, member 4 L homeolog): implicated via orthology, IEA based on TRPV4 (Hsa)
- gdap1.L (ganglioside induced differentiation associated protein 1 L homeolog): implicated via orthology, IEA based on GDAP1 (Hsa)

Disease: Charcot-Marie-Tooth disease axonal type 2C
A Charcot-Marie-Tooth disease type 2 that has material basis in heterozygous mutation in the TRPV4 gene on chromosome 12q24.
Identifier: DOID:0110182
Synonyms: autosomal cominant axonal Charcot-Marie-Tooth disease type 2C; autosomal dominant axonal Charcot-Marie-Tooth disease, type 2C; autosomal dominant Charcot-Marie-Tooth disease type 2C; Charcot-Marie-Tooth disease type 2C; Charcot-Marie-Tooth neuropathy, type 2C; CMT2C
Parent terms: is a Charcot-Marie-Tooth disease type 2; is a autosomal dominant disease
